Organism: Homo sapiens
Source: DisGeNET, curated associations
Class: Disease or Syndrome

Associated genes (17):
- CD19 (CD19 molecule): score 0.57; CTD, GENOMICS_ENGLAND; 2 papers
- BTK (Bruton tyrosine kinase): score 0.34; CTD; 1 papers
- CR2 (complement C3d receptor 2): score 0.33; GENOMICS_ENGLAND; 1 papers
- CTLA4 (cytotoxic T-lymphocyte associated protein 4): score 0.33; GENOMICS_ENGLAND; 1 papers
- IGHM (immunoglobulin heavy constant mu): score 0.31; CTD; 0 papers
- BACH2 (BACH transcriptional regulator 2): score 0.31; GENOMICS_ENGLAND; 1 papers
- CD79A (CD79a molecule): score 0.30; CTD; 0 papers
- CD79B (CD79b molecule): score 0.30; CTD; 0 papers
- CD81 (CD81 molecule): score 0.30; GENOMICS_ENGLAND; 1 papers
- CD55 (CD55 molecule (Cromer blood group)): score 0.30; GENOMICS_ENGLAND; 1 papers
- IGLL1 (immunoglobulin lambda like polypeptide 1): score 0.30; CTD; 0 papers
- TCF3 (transcription factor 3): score 0.30; CTD; 0 papers
- SKIC3 (SKI3 subunit of superkiller complex): score 0.30; GENOMICS_ENGLAND; 1 papers
- BLNK (B cell linker): score 0.30; CTD; 0 papers
- ICOS (inducible T cell costimulator): score 0.30; GENOMICS_ENGLAND; 1 papers
- LRRC8A (leucine rich repeat containing 8 VRAC subunit A): score 0.30; CTD; 0 papers
- CDCA7 (cell division cycle associated 7): score 0.30; GENOMICS_ENGLAND; 1 papers

Disease: Hypogammaglobulinemia
UMLS: C0086438
